Organism: Arabidopsis thaliana
Source: Gene Ontology annotations
Aspect: biological process
Evidence codes: IBA biological aspect of ancestor; IMP mutant phenotype

Genes annotated directly (2):
- CDC2 (cell division control 2): involved in, IBA
- CYCA1;2 (CYCLIN A1;2): acts upstream of or within, IMP PMID:15557098

Further genes annotated to more specific terms (17):
UVI4-LIKE, AT1G04650, ML2, ML3, PPK1, ML5, AT4G24710, SOG1, AT3G27120, ML4, FANCM, E2F1, MSH2, E2F3, UVI4, AT1G12790, ASY1

GO term: regulation of meiotic cell cycle
Any process that modulates the rate or extent of progression through the meiotic cell cycle.
Identifier: GO:0051445
Synonyms: meiotic cell cycle modulation; meiotic cell cycle regulation; modulation of meiotic cell cycle progression; regulation of meiotic cell cycle progression; regulation of progression through meiotic cell cycle
Parent terms: is a regulation of cell cycle; is a regulation of reproductive process
Regulates: regulates meiotic cell cycle
Child terms with annotated genes: regulation of meiotic nuclear division (15); positive regulation of meiotic cell cycle (7); negative regulation of meiotic cell cycle (7)
